Gene list: Rheaume Et al.Nat Commun.16 Retina Mouse
Species: Mus musculus
Database: Enrichr library CellMarker 2024
Set type: marker genes of a cell type
Resource: http://bio-bigdata.hrbmu.edu.cn/CellMarker/

Genes (11):
- Col23a1 (collagen, type XXIII, alpha 1)
- Creb3l2 (cAMP responsive element binding protein 3-like 2)
- Rgs16 (regulator of G-protein signaling 16)
- Lrrc32 (leucine rich repeat containing 32)
- Muc15 (mucin 15)
- Pamr1 (peptidase domain containing associated with muscle regeneration 1)
- Prkcg (protein kinase C, gamma)
- Rbm20 (RNA binding motif protein 20)
- Rgcc (regulator of cell cycle)
- Unc5b (unc-5 netrin receptor B)
- Wfdc1 (WAP four-disulfide core domain 1)
